Set: GTPase regulator activity (GO:0030695)
Species: Saccharomyces cerevisiae
Database: YeastEnrichr library GO Molecular Function 2018
Set type: genes annotated to a Gene Ontology molecular function

Genes (52):
LST4, RGA1, CIN2, BUD2, RGA2, YRB2, MSB3, GIC1, MDR1, RGD2, RNA1, IML1, GYP5, BUB2, NUP2, TIF5, GLO3, SRO7, BEM3, AGE2, SED4, RGS2, GCS1, SRO77, BEM2,
LRG1, YRB1, GTS1, RPI1, SEC23, ROY1, LST7, CIN1, AGE1, GYP1, YRB30, ERI1, IRA2, GYP7, IRA1, GIC2, BFA1, ASC1, NEL1, SAC7, GYP8, BAG7, MSB4, GYP6, RGD1,
SEC12, SST2
